axonemal central apparatus assembly
Bos taurus, Gene Ontology annotations

The aggregation, arrangement and bonding together of a set of components to form an axonemal central apparatus.

Identifier: GO:1904158
Synonyms: axonemal central apparatus formation
Parent terms: is a cellular component assembly; part of axoneme assembly
Aspect: biological process
Evidence codes: IBA biological aspect of ancestor; IEA electronic annotation; ISS sequence or structural similarity

Genes annotated directly (3):
- SPAG17 (sperm associated antigen 17): involved in, IBA
- SPEF1 (sperm flagellar 1): involved in, ISS
- CFAP91 (cilia and flagella associated protein 91): involved in, IEA
